Organism: Mus musculus
Source: Gene Ontology annotations
Aspect: cellular component
Evidence codes: IBA biological aspect of ancestor; IDA direct assay; IEA electronic annotation; IMP mutant phenotype; ISO sequence orthology; ISS sequence or structural similarity

Genes annotated directly (35):
- Tfrc (transferrin receptor): located in, IDA (part of reticulocyte) PMID:19724054
- Mir106a (microRNA 106a): located in, IDA PMID:24205035
- Cd47 (CD47 antigen (Rh-related antigen, integrin-associated signal transducer)): is active in, IBA | located in, IDA (part of reticulocyte) PMID:19724054
- Cd63 (CD63 antigen): located in, ISO; IEA
- Slc2a4 (solute carrier family 2 (facilitated glucose transporter), member 4): located in, IDA (part of reticulocyte) PMID:19724054
- Mir195a (microRNA 195a): located in, IDA PMID:24205035
- Mir26a-2 (microRNA 26a-2): located in, IDA PMID:24205035
- Gprc5c (G protein-coupled receptor, family C, group 5, member C): is active in, IBA
- Asah2 (N-acylsphingosine amidohydrolase 2): located in, ISS; ISO
- Mir20b (microRNA 20b): located in, IDA PMID:24205035
- Nsun2 (NOL1/NOP2/Sun domain family member 2): located in, ISS; ISO
- Gprc5a (G protein-coupled receptor, family C, group 5, member A): is active in, IBA
- Tsg101 (tumor susceptibility gene 101): located in, IDA PMID:24205035; IEA; ISO
- Mir26b (microRNA 26b): located in, IDA PMID:24205035
- Pkhd1 (polycystic kidney and hepatic disease 1): located in, IDA PMID:22021705
- Abcb6 (ATP-binding cassette, sub-family B member 6): located in, IDA PMID:22655043; IEA; ISO
- Mir451a (microRNA 451a): located in, IDA PMID:24205035
- Cd9 (CD9 antigen): located in, IDA PMID:24205035; ISO; IEA
- Gprc5b (G protein-coupled receptor, family C, group 5, member B): is active in, IBA | located in, IEA; ISO
- Myoc (myocilin): located in, ISS
- Aqp1 (aquaporin 1): located in, IDA (part of reticulocyte) PMID:19724054; IEA; ISO
- Ddx11 (DEAD/H box helicase 11): located in, ISS
- Gprc5d (G protein-coupled receptor, family C, group 5, member D): is active in, IBA
- Mir16-1 (microRNA 16-1): located in, IDA PMID:24205035
- Ide (insulin degrading enzyme): located in, IMP (produced by microglial cell) PMID:20876579
- Mir20a (microRNA 20a): located in, IDA PMID:24205035
- Mir17 (microRNA 17): located in, IDA PMID:24205035
- Mir16-2 (microRNA 16-2): located in, IDA PMID:24205035
- Hspa8 (heat shock protein family A (Hsp70) member 8): located in, IDA (part of reticulocyte) PMID:19724054; ISO
- Bag6 (BCL2-associated athanogene 6): is active in, ISO | located in, IEA; ISO
- Gars1 (glycyl-tRNA synthetase 1): located in, IDA PMID:26503042
- Mir26a-1 (microRNA 26a-1): located in, IDA PMID:24205035
- Mir106b (microRNA 106b): located in, IDA PMID:24205035
- Pdcd6ip (programmed cell death 6 interacting protein): located in, IDA PMID:23523921; ISO
- Rbmxl1 (RNA binding motif protein, X-linked like-1): located in, ISS; ISO

Genes annotated directly: located in, ISO (30):
Dicer1, Slc9a3, Aldoa, Aoc1l3, Adam15, Podxl, Muc1, Serpinb3c, Rbmx, Kif12, Gm7324, Krt13, Bhmt, Ist1, Serpine1, Serpinb3b, Serpinb3a, H4c1, Aoc1l2, Prom1, Serpinb3d, Slc26a4, Acy1, Cd86, Slc12a1,
Hspa4, Snx18, Aoc1, H3c1, Aoc1l1

Genes annotated directly: located in, IEA; ISO (38):
- Ace (angiotensin I converting enzyme)
- Actg1 (actin, gamma, cytoplasmic 1)
- Ago2 (argonaute RISC catalytic subunit 2)
- Ahnak (AHNAK nucleoprotein)
- Alb (albumin)
- Anpep (alanyl aminopeptidase, membrane)
- Anxa2 (annexin A2)
- Apoe (apolipoprotein E)
- Aqp2 (aquaporin 2)
- Ca4 (carbonic anhydrase 4)
- Cd274 (CD274 antigen)
- Cd81 (CD81 antigen)
- Clic1 (chloride intracellular channel 1)
- Cubn (cubilin)
- Egf (epidermal growth factor)
- Fasl (Fas ligand)
- Fn1 (fibronectin 1)
- Hspd1 (heat shock protein 1 (chaperonin))
- Icam1 (intercellular adhesion molecule 1)
- Itga2b (integrin alpha 2b)
- Lamp2 (lysosomal-associated membrane protein 2)
- Naglu (alpha-N-acetylglucosaminidase (Sanfilippo disease IIIB))
- Plaa (phospholipase A2, activating protein)
- Qsox1 (quiescin Q6 sulfhydryl oxidase 1)
- Rab11a (RAB11A, member RAS oncogene family)
- Rab4a (RAB4A, member RAS oncogene family)
- Rab5b (RAB5B, member RAS oncogene family)
- Rap2b (RAP2B, member of RAS oncogene family)
- Scnn1a (sodium channel, nonvoltage-gated 1 alpha)
- Scnn1b (sodium channel, nonvoltage-gated 1 beta)
- Scnn1g (sodium channel, nonvoltage-gated 1 gamma)
- Sdcbp (syndecan binding protein)
- Serpina5 (serine (or cysteine) peptidase inhibitor, clade A, member 5)
- Slc12a3 (solute carrier family 12, member 3)
- Sord (sorbitol dehydrogenase)
- Sri (sorcin)
- Vasn (vasorin)
- Xpnpep2 (X-prolyl aminopeptidase (aminopeptidase P) 2, membrane-bound)

Genes annotated directly: located in, ISS; IEA; ISO (8):
- Anxa1 (annexin A1)
- Epcip (exosomal polycystin 1 interacting protein)
- Hnrnpa2b1 (heterogeneous nuclear ribonucleoprotein A2/B1)
- Pkd1 (polycystin 1, transient receptor potential channel interacting)
- Pkd2 (polycystin 2, transient receptor potential cation channel)
- Pmel (premelanosome protein)
- Tmem98 (transmembrane protein 98)
- Ybx1 (Y box protein 1)

GO term: extracellular exosome
A vesicle that is released into the extracellular region by fusion of the limiting endosomal membrane of a multivesicular body with the plasma membrane. Extracellular exosomes, also simply called exosomes, have a diameter of about 40-100 nm.
Identifier: GO:0070062
Synonyms: exosome; extracellular vesicular exosome
Parent terms: is a extracellular vesicle
